GO term: mitotic spindle
Species: Homo sapiens
Database: Gene Ontology annotations
Description: A spindle that forms as part of mitosis. Mitotic and meiotic spindles contain distinctive complements of proteins associated with microtubules.
Identifier: GO:0072686
Parent terms: is a spindle
Child terms with annotated genes: mitotic spindle astral microtubule (8); centralspindlin complex (3); mitotic spindle pole (39); mitotic spindle midzone (14); mitotic spindle microtubule (20)
Aspect: cellular component
Evidence codes: IBA biological aspect of ancestor; IC inferred by curator; IDA direct assay; IEA electronic annotation; IMP mutant phenotype; ISS sequence or structural similarity; NAS non-traceable author statement

Genes annotated directly (83):
- AAAS (aladin WD repeat nucleoporin): located in, IDA PMID:26246606
- AGBL5 (AGBL carboxypeptidase 5): located in, IDA PMID:23085998
- ATAT1 (alpha tubulin acetyltransferase 1): located in, IDA PMID:23720746
- CAPG (capping actin protein, gelsolin like): located in, IDA PMID:19166812
- CCDC117 (coiled-coil domain containing 117): located in, IDA PMID:30742009
- CCSAP (centriole, cilia and spindle associated protein): located in, IDA PMID:26562023
- CDC16 (cell division cycle 16): located in, IDA PMID:7736578
- CDC27 (cell division cycle 27): located in, IDA PMID:7736578
- CDC42 (cell division cycle 42): located in, IDA PMID:15642749
- CDK1 (cyclin dependent kinase 1): located in, IDA PMID:17488717
- CKAP2L (cytoskeleton associated protein 2L): is active in, IBA; IEA
- CLASP2 (cytoplasmic linker associated protein 2): colocalizes with, IMP PMID:16866869
- CUL3 (cullin 3): located in, IDA PMID:23213400
- DCDC1 (doublecortin domain containing 1): located in, IDA PMID:22159412
- DIAPH1 (diaphanous related formin 1): located in, IDA PMID:15123714
- DR1 (down-regulator of transcription 1): located in, NAS PMID:20562830
- DYNLL1 (dynein light chain LC8-type 1): located in, IDA PMID:20133940
- ECT2 (epithelial cell transforming 2): located in, IDA PMID:15254234; IDA PMID:16103226; IDA PMID:16236794; IDA PMID:20047078
- EFHC1 (EF-hand domain containing 1): is active in, IBA | located in, IDA PMID:19734894; IDA PMID:22926142
- EML1 (EMAP like 1): colocalizes with, IBA
- EML2 (EMAP like 2): colocalizes with, IDA PMID:11694528; IBA
- EML3 (EMAP like 3): colocalizes with, IBA | located in, IEA
- EML4 (EMAP like 4): located in, IDA PMID:16890222; IDA PMID:25789526; IEA
- FAM161A (FAM161 centrosomal protein A): located in, IDA PMID:22791751
- FLCN (folliculin): located in, IDA PMID:23784378
- GEM (GTP binding protein overexpressed in skeletal muscle): located in, IDA (existence overlaps mitotic prometaphase) PMID:22964304
- GOLGA2 (golgin A2): located in, IDA PMID:26165940
- HDAC3 (histone deacetylase 3): located in, IDA PMID:18326024
- HECW2 (HECT, C2 and WW domain containing E3 ubiquitin protein ligase 2): located in, IDA PMID:24163370
- HNRNPU (heterogeneous nuclear ribonucleoprotein U): located in, IDA PMID:21242313; IDA PMID:25986610
- IKBKG (inhibitor of nuclear factor kappa B kinase regulatory subunit gamma): located in, IDA PMID:24561039
- KAT14 (lysine acetyltransferase 14): located in, NAS PMID:20562830
- KAT2A (lysine acetyltransferase 2A): located in, NAS PMID:20562830
- KAT2B (lysine acetyltransferase 2B): located in, NAS PMID:20562830
- KATNA1 (katanin catalytic subunit A1): located in, IEA
- KATNAL1 (katanin catalytic subunit A1 like 1): located in, IDA; IEA
- KIF22 (kinesin family member 22): located in, IDA PMID:18485706
- KIF23 (kinesin family member 23): located in, IDA; IDA PMID:16236794
- KLHL22 (kelch like family member 22): is active in, IBA | located in, IDA; IDA PMID:23455478
- KNSTRN (kinetochore localized astrin (SPAG5) binding protein): is active in, IBA | located in, IDA; IDA PMID:21402792
- LIMK2 (LIM domain kinase 2): located in, IDA PMID:22328514
- LSM14A (LSM14A mRNA processing body assembly factor): located in, IDA PMID:26339800
- MAD1L1 (mitotic arrest deficient 1 like 1): is active in, IBA | located in, IDA PMID:20133940
- MAD2L1 (mitotic arrest deficient 2 like 1): located in, IDA PMID:20133940
- MAK (male germ cell associated kinase): located in, IDA PMID:21986944
- MAP4 (microtubule associated protein 4): located in, IDA PMID:21822276
- MAP9 (microtubule associated protein 9): located in, IDA (existence overlaps mitotic cell cycle) PMID:16049101; IEA
- MAPK1 (mitogen-activated protein kinase 1): located in, ISS (existence overlaps mitotic prometaphase; existence overlaps mitotic metaphase)
- MBIP (MAP3K12 binding inhibitory protein 1): located in, NAS PMID:20562830
- NCOR1 (nuclear receptor corepressor 1): located in, IDA PMID:18326024
- NEDD9 (neural precursor cell expressed, developmentally down-regulated 9): located in, IDA PMID:16394104
- NEIL2 (nei like DNA glycosylase 2): located in, IEA
- NIN (ninein): located in, IDA PMID:15147888
- NUDC (nuclear distribution C, dynein complex regulator): located in, IDA PMID:25789526
- NUMA1 (nuclear mitotic apparatus protein 1): located in, IDA PMID:10811826; IDA PMID:26562023; IDA PMID:27462074
- NUP62 (nucleoporin 62): located in, IDA PMID:24107630
- NUSAP1 (nucleolar and spindle associated protein 1): is active in, IBA; IEA
- PKD2 (polycystin 2, transient receptor potential cation channel): located in, IDA PMID:15123714; IEA
- PKHD1 (PKHD1 ciliary IPT domain containing fibrocystin/polyductin): located in, IDA PMID:20554582
- PKP4 (plakophilin 4): located in, IDA PMID:17115030
- RACGAP1 (Rac GTPase activating protein 1): located in, IMP PMID:15642749; IDA PMID:16103226
- RPS3 (ribosomal protein S3): located in, IDA (existence overlaps mitotic cell cycle) PMID:23131551
- RTRAF (RNA transcription, translation and transport factor): located in, IDA PMID:15147888
- SGF29 (SAGA complex associated factor 29): located in, NAS PMID:20562830
- SIRT2 (sirtuin 2): located in, IDA PMID:17488717
- SKA1 (spindle and kinetochore associated complex subunit 1): is active in, IBA | located in, IDA PMID:26981768
- SKA3 (spindle and kinetochore associated complex subunit 3): located in, IDA PMID:19646878
- SPAG5 (sperm associated antigen 5): located in, IDA; IDA PMID:21402792; IDA PMID:27462074; IEA
- SPOUT1 (SPOUT domain containing methyltransferase 1): is active in, IBA | located in, IDA PMID:25657325
- TADA2A (transcriptional adaptor 2A): located in, NAS PMID:20562830
- TADA3 (transcriptional adaptor 3): located in, NAS PMID:20562830; IEA
- TBCK (TBC1 domain containing kinase): located in, IDA PMID:24576458
- TBL1X (transducin beta like 1 X-linked): located in, IDA PMID:18326024
- TBL1XR1 (TBL1X/Y related 1): located in, IDA PMID:18326024
- TPPP (tubulin polymerization promoting protein): located in, IDA PMID:22328514
- TPR (translocated promoter region, nuclear basket protein): located in, IDA PMID:20133940
- TPX2 (TPX2 microtubule nucleation factor): is active in, IBA | located in, IDA
- TRAPPC14 (trafficking protein particle complex subunit 14): located in, IDA PMID:30715179
- USP44 (ubiquitin specific peptidase 44): is active in, IC PMID:17443180
- WDR5 (WD repeat domain 5): located in, NAS PMID:20562830
- WNK1 (WNK lysine deficient protein kinase 1): is active in, IDA PMID:21220314
- YEATS2 (YEATS domain containing 2): located in, NAS PMID:20562830; IEA
- ZZZ3 (zinc finger ZZ-type containing 3): located in, NAS PMID:20562830

Genes annotated directly: is active in, IBA (8):
CDC14B ESPL1 KIFC1 HAUS3 CDC14C CLASP1 KIF11 CDC14A

Genes annotated directly: located in, IDA (27):
- TUBB3 (tubulin beta 3 class III)
- PARP4 (poly(ADP-ribose) polymerase family member 4)
- DPYSL2 (dihydropyrimidinase like 2)
- TUBB2B (tubulin beta 2B class IIb)
- ANAPC7 (anaphase promoting complex subunit 7)
- DLGAP5 (DLG associated protein 5)
- CENPE (centromere protein E)
- KATNBL1 (katanin regulatory subunit B1 like 1)
- TUBB1 (tubulin beta 1 class VI)
- KLHL4 (kelch like family member 4)
- TUBB4A (tubulin beta 4A class IVa)
- DCDC2 (doublecortin domain containing 2)
- TUBB8 (tubulin beta 8 class VIII)
- KIF20A (kinesin family member 20A)
- NUDCD2 (NudC domain containing 2)
- BIRC6 (baculoviral IAP repeat containing 6)
- SACK1D (scaffolding CK1 anchoring protein D)
- SHCBP1 (SHC binding and spindle associated 1)
- CDC7 (cell division cycle 7)
- CKAP2 (cytoskeleton associated protein 2)
- RMDN2 (regulator of microtubule dynamics 2)
- EPB41 (erythrocyte membrane protein band 4.1)
- CLTC (clathrin heavy chain)
- CAMSAP1 (calmodulin regulated spectrin associated protein 1)
- TUBB2A (tubulin beta 2A class IIa)
- TUBB (tubulin beta class I)
- HEPACAM2 (HEPACAM family member 2)

Complexes and other annotated entities (2):
- GCN5-containing ATAC complex: located in, NAS PMID:20562830
- PCAF-containing ATAC complex: located in, NAS PMID:20562830

Further genes annotated to more specific terms (51):
- ARHGEF7 (Rho guanine nucleotide exchange factor 7)
- ASPM (assembly factor for spindle microtubules)
- AURKA (aurora kinase A)
- AURKB (aurora kinase B)
- BCCIP (BRCA2 and CDKN1A interacting protein)
- CDK5RAP2 (CDK5 regulatory subunit associated protein 2)
- CEP295 (centrosomal protein 295)
- CKAP5 (cytoskeleton associated protein 5)
- CLTA (clathrin light chain A)
- CLTB (clathrin light chain B)
- CNTRL (centriolin)
- CTTN (cortactin)
- DYNLT3 (dynein light chain Tctex-type 3)
- GIT1 (GIT ArfGAP 1)
- GPSM2 (G protein signaling modulator 2)
- HAUS1 (HAUS augmin like complex subunit 1)
- HAUS2 (HAUS augmin like complex subunit 2)
- HAUS4 (HAUS augmin like complex subunit 4)
- HAUS5 (HAUS augmin like complex subunit 5)
- HAUS6 (HAUS augmin like complex subunit 6)
- HAUS7 (HAUS augmin like complex subunit 7)
- HAUS8 (HAUS augmin like complex subunit 8)
- HSF1 (heat shock transcription factor 1)
- IK (IK cytokine)
- KAT5 (lysine acetyltransferase 5)
- KIF18A (kinesin family member 18A)
- KIF18B (kinesin family member 18B)
- KIF20B (kinesin family member 20B)
- MAP10 (microtubule associated protein 10)
- MAP1S (microtubule associated protein 1S)
- MAPKBP1 (mitogen-activated protein kinase binding protein 1)
- MAPRE1 (microtubule associated protein RP/EB family member 1)
- MAPRE3 (microtubule associated protein RP/EB family member 3)
- MISP (mitotic spindle positioning)
- NSMCE1 (NSE1 component of SMC5/6 complex)
- OR2A4 (olfactory receptor family 2 subfamily A member 4)
- PLK1 (polo like kinase 1)
- PRC1 (protein regulator of cytokinesis 1)
- RAE1 (ribonucleic acid export 1)
- RCC2 (regulator of chromosome condensation 2)
- RMDN1 (regulator of microtubule dynamics 1)
- RMDN3 (regulator of microtubule dynamics 3)
- SMC1A (structural maintenance of chromosomes 1A)
- SMC3 (structural maintenance of chromosomes 3)
- SMC6 (structural maintenance of chromosomes 6)
- STAG1 (STAG1 cohesin complex component)
- STAG2 (STAG2 cohesin complex component)
- TACC3 (transforming acidic coiled-coil containing protein 3)
- TNKS (tankyrase)
- TUBG1 (tubulin gamma 1)
- YPEL5 (yippee like 5)
